Organism: Homo sapiens
Source: Harmonizome dataset GeneRIF Biological Term Annotations
Set type: biological term
Association: gene-biological term associations from literature-supported statements describing functions of genes
Measurement: association by literature curation

Genes (13):
CEP83, NPHP4, INVS, GLIS2, NPHP1, ATXN10, TMEM67, TCTN2, TNK2, IQCB1, NEK8, NPHP3, SLC41A1

Gene set: nephronophthisis
An autosomal recessive disease that is characterized by a chronic tubulointerstitial nephritis that progress to terminal renal failure during the second decade (juvenile form) or before the age of 5 years (infantile form) resulting from dysfunction of ciliary proteins (ciliopathy). (Human Disease Ontology, DOID_12712)
